Gene list: MP_ABNORMAL_URINE_AMMONIA_LEVEL
Species: Mus musculus
Database: MSigDB 2026.2.Mm, Mammalian Phenotype Ontology
Description: any change in the amount of ammonia in urine
Exact source: MP:0011734

Members (6):
- Gpr4 (G protein-coupled receptor 4)
- Rhcg (Rh family C glycoprotein)
- Slc26a4 (solute carrier family 26, member 4)
- Slc38a3 (solute carrier family 38, member 3)
- Slc4a4 (solute carrier family 4 (anion exchanger), member 4)
- Umod (uromodulin)
